Organism: Arabidopsis thaliana
Source: Gene Ontology annotations
Aspect: molecular function
Evidence codes: IEA electronic annotation

Genes annotated directly: enables, IEA (7):
- APY2
- APY1
- AT2G02970 (GDA1/CD39 nucleoside phosphatase family protein)
- AT1G14230 (GDA1/CD39 nucleoside phosphatase family protein)
- AT1G14250 (GDA1/CD39 nucleoside phosphatase family protein)
- AT4G19180 (GDA1/CD39 nucleoside phosphatase family protein)
- AT1G14240 (GDA1/CD39 nucleoside phosphatase family protein)

GO term: apyrase activity
Catalysis of the reaction: a ribonucleoside 5'-triphosphate + 2 H2O = a ribonucleoside 5'-phosphate + 2 phosphate. This reaction consists of two distinct successive phosphate-releasing steps, with NDPs as intermediates. Apyrases are active against both di- and triphosphate nucleotides (NDPs and NTPs) and hydrolyze NTPs to nucleotide monophosphates (NMPs).
Identifier: GO:0004050
Parent terms: is a pyrophosphatase activity
